Transcription factor: ZKSCAN3 (zinc finger with KRAB and SCAN domains 3)
Species: Homo sapiens
Database: ChEA3 tissue library, muscle
Content: genes co-expressed with the factor in samples of this tissue

Co-expressed genes (300):
PCDHA4, EYS, KLRD1, ASB3, ORC4, KPNA5, WDPCP, ZSCAN30, ZNF519, FAM228B, FSIP2, CDKL5, ODF2L, HTN1, NIBAN3, FRK, MIPOL1, TMEM212, GALR1, RP11-153M7.3, CCDC122, CCDC30, STK33, AL023806.1, INTU,
ATP9B, KIAA1328, KYNU, ASTN2, PARP15, CFAP54, CCDC125, SULT1B1, ZDHHC15, LCLAT1, HTN3, FAM241A, SLFN12L, KIR3DX1, FTO, BLOC1S6, C4orf36, ZNF670-ZNF695, ANKRD36BP2, KCNV1, OPHN1, AC008072.1, FAM221A, NPFFR1, CFAP69,
MORC4, RPAP2, TCAF2, TMEM45A, MGAT4C, TBC1D8B, ZNF471, EPPIN, SHC4, ADGRF1, EFCAB3, XRCC2, RP5-1000K24.2, RDH16, LINC02898, SLC27A5, EFCAB6, CYSLTR1, SLC9A4, GLIPR1L2, RP11-307A17.2, ADH4, ADAMTSL3, RP11-153I24.5, LDHAL6CP,
RP11-10O17.1, RASEF, UNC80, TEX9, RP11-536C10.3, ACBD7, REDIC1, OLA1P3, SRD5A1, CRYBB2P1, SPEF2, XKR9, C4BPB, DPY19L2P2, MTRFR, HTRA4, SPATA6L, GNRHR2, ZNF788P, SFT2D2, DNAH7, CSMD3, NME7, RP11-749H20.3, SLCO1A2,
RP11-74M13.4, NOPCHAP1, DCDC1, ACSM2A, IYD, CCDC169, POTEC, GYG2P1, IGFL4, CYP3A5, MAB21L3, CYB5R4, RP11-47I22.4, FGF13, WTIP, HELB, AP002962.1, TBC1D32, GRAMD4P3, KIF6, ZBTB8B, GSTO2, CA5A, ZC3H11D, MOBP,
C12orf76, RP11-308D16.2, WHAMMP3, UTS2B, TPH2, TCTN1, CYB5R5, ZNF793, ZNF493, MCF2L2, AC073065.3, OR11A1, KIAA2012, CEP43, CLN5, SLC14A2, HERC2P8, RP11-455G16.1, NOS2P3, ANXA13, SULT1C5P, HHLA1, RP11-169L17.3, ANKRD20A3P, INO80C,
WHAMMP2, CNGB3, ZNF382, HERC2P5, LRRC57, TRAPPC3L, OR7D2, CTD-2311M21.2, POU2AF1, TOGARAM2, PDE6A, C2orf81, CCDC144A, ZNF347, NXNL2, UGT8, REXO1L1P, ABCC13, PACRGL, NWD1, HLA-DQA1, SSTR2, FAM9B, CYP46A1, FAM47E,
IQCF3, RFX4, OR4A14P, SLC22A25, B4GALNT2, FCRL5, RP11-241F15.3, PLA2G4D, ITK, ABHD12B, RILPL2, PPIAL4G, SLC19A4P, DELEC1, SLC6A20, SUCLG2P4, CCDC148, ZNF480, RP11-402K9.1, C8orf34, FAM227A, ARHGAP15, SPC25, ALG11, RAD51D,
TESPA1, GABRG3, PATE4, PGBD2, SIGLEC8, RP1-274L7.4, HRG, PRDM7, SHISA9, CLLU1, UGT1A1, EXD1, HSD17B2, SKINT1L, MMS22L, ZNF713, EFHC1, SCART1, ZNF562, MYT1L, SACK1F, GRIN2B, SCD5, ABCA13, GSG1,
USH2A, SLC35E3, GOLGA6L22, FBXO15, PDZD9, PIWIL1, XKR4, FAM135B, ATP10B, RP11-124L9.2, ROCK1P1, PCSK5, ACSM2B, TMEM192, B3GAT1, APOL4, RP11-341D18.2, ZNF37BP, TSPAN10, ANKRD20A8P, OPRM1, GS1-54N10.1, RP11-111M22.2, ST8SIA3, ZNF200,
TSLIG3C, FOXD4L5, FUT9, PLEKHD1, CTD-2554C21.2, GLB1L3, LRTM3, HYDIN, EPS15P1, AMER2, ADGRG4, MTCO1P1, SCML4, RGSL1, CALB1, SCIN, KSR2, LRRK1, ZNF72BP, SPINK9, DDHD1, GABRG1, CDH7, DYNAP, SPTLC3,
RP11-407P18.1, DISP2, CHRNA7, FRRS1L, TOPAZ1, AC105342.1, AC008132.13, ATP5MGL, C1orf141, AKR1B15, TCP10L3, PPP5D1P, ATXN3, ERVW-1, CHIAP2, MAB21L4, KMO, SLC4A8, UGT2A1, THUMPD1, DSG4, MORC1, CFAP92, ARHGAP42P5, NANOGP1
